NEUROG2 (neurogenin 2)
Homo sapiens, ChEA3 tissue library, breast

Content: genes co-expressed with the factor in samples of this tissue

Co-expressed genes (300):
IGHV3-13, ZNF541, HES6, MTCYBP4, DRD4, CTD-2542C24.14, KLK12, LRRC26, RP11-599B13.9, AMIGO3, RP11-30B1.1, IGKJ4, SLC2A4RG, IL17RE, NR2F1, SRPK3, SPINK2, RP11-639F1.2, RECQL4, CXCL17, RP11-1042B17.4, ANO8, GPR88, ISYNA1, IGKV2D-28,
VSTM2L, DEFB104B, DEFB104A, KRTAP5-1, IGHG3, PARP10, RP11-1070B7.2, CRAT, IGHG2, IL17RC, NTN3, DUSP5P1, MTND6P4, MDK, SIGLEC30P, WFIKKN1, DGKZ, BPIFB9P, CEP250, B4GALNT4, PPP1R37, RP11-496H1.1, PIDD1, PPP1R16A, KLK14,
CCNO, DIPK1B, IGKV4-1, TMEM86B, EFS, RP11-19G24.1, ACP6, RP11-1042B17.1, FADS2, RP11-393K19.1, SOX2, OGFR, SLC30A8, IGKJ2, GPAT2, INPP5J, OR5G3, ZNF682, SPRR3, BRAT1, RP11-259G18.2, SSBP4, ADCK5, RTEL1-TNFRSF6B, ATP13A1,
PLXNB1, SAP25, AGAP12P, RP1-319M7.2, CPNE1, RP11-323I14__A.1, RHPN1, CCT7P1, CAMK1D, OBSL1, ARHGAP39, LIME1, TRAF6P1, FILIP1, AKR1A1, TTYH3, ARFGAP1, ACAP3, PLXNA3, VPS9D1, SMC1B, MAP1S, LRRC45, CYP2B7P, SCX,
DYNC2I2, SH3GL1P3, ATG9B, FKBP8, MESP1, SLFN13, DOCK3, IGHGP, PNKP, ATP6V0E2, TNRC18, CYP27A1, RP11-141C7.3, NOXO1, CHIT1, RTEL1, IGHV1-3, COPE, GALNT6, TBC1D3L, BICRA, RP11-667M19.9, CTD-3073N11.5, SHARPIN, SPDEF,
SLC12A1, INTS1, SCRIB, AC006978.6, CFAP410, MROH6, YBX2, SSPOP, PTOV1, SIGIRR, IGKV1OR9-1, CH17-264B6.3, CH17-212P11.4, CSPG5, LMF2, CDY7P, DMPK, IGKV3-31, DNASE1L2, AP5Z1, NOXA1, USP9YP13, RP11-506K19.2, GFUS, KRABD3,
FAM90A3, PLXNB3, RP5-925F19.1, IGLV4-60, AC144568.4, RPS24P1, ABHD11, ASNSP4, RP11-34P13.15, NKTR, PRR22, RAC3, CBX8, RP11-557F20.2, MTND2P30, ZNF736P10Y, RP11-557B9.1, RP11-277E18.2, PPIHP1, TRAJ55, MRPS36P2, PLEKHG4, TRAJ11, TRAJ24, SLC25A10,
ARHGEF1, PTP4A1P5, CYCSP43, RP11-11A5.1, AC093838.4, RP11-629O1.4, RP11-508N22.6, PODXL2, TGIF2LY, AC005237.2, RP11-576C12.1, LCN1P1, CTD-2207L17.1, SMPD4, RABL6, RP11-193I22.2, RP11-124G5.2, CICP4, TESK2, PRSS53, CHTF18, PTPN23, KCTD9P6, TOMM22P4, MROH1,
TBCAP3, SNTA1, MAU2, CASP12, IDUA, TRBJ1-2, RPL7P33, ZMIZ2, IGHV2-26, DNM1P24, TRBJ2-3, BRD3, PHF1, RP11-139G7.1, NANOGNBP3, CTD-2544L4.1, SNAPC4, RP11-360D2.1, IGLJ3, RP11-142L4.2, FASTK, ETF1P1, CTC-490E21.12, B3GAT3P1, YJEFN3,
UCKL1, RP11-507D14.4, KMT2B, PYY2, RPL23AP29, BNIP3P7, RP11-638I2.10, RP11-244J10.1, AP001052.1, CAPN15, AIG1P1, TMEM175, RP11-792A8.1, AMH, TRBV13, MTRF1LP2, GOLGA2P5, CBR3, RIMS1, AC024060.1, NISCH, NPIPA1, ARHGAP33, RP11-47G11.2, MARCHF11,
TRBJ1-4, WDR13, KRT8P34, HSF1, SUPT5H, CCL18, MTMR9LP, RBBP8NL, NPIPB5, ENPP7P7, KB-1073A2.1, SIX1, RP4-583P15.15, EEF1DP4, INAFM1, TCEAL6, RP11-172C16.4, RPL29P33, ZSWIM8, GJE1, SF3A2, ANAPC2, KLHL35, TSC2, KIFC2,
RP4-614O4.11, GPS1, RBM22P1, RP11-1396O13.2, RP11-497H16.8, CATSPERQ, NSUN7, RP11-289I10.2, CCDC17, CTD-2649C14.1, RP11-927P21.4, MYO6, LARGE2, GTPBP3, RP11-129O7.2, DUSP8, RAD1P2, NT5DC2, MAJIN, MTND6P5, H2AZP4, CCDC166, AJM1, FOXD1, MAMDC4
